microRNA set: GO0032825 positive regulation of natural killer cell differentiation
Species: Mus musculus
Database: miEAA, miRWalk GO mature

microRNAs (2):
- mmu-miR-34b-5p
- mmu-miR-466h-5p
